# multicellular organismal response to stress

Organism: Danio rerio
Source: ZFIN single-gene phenotypes, by affected structure or process
Aspect: biological process

Any process that results in a change in state or activity of a multicellular organism (in terms of movement, secretion, enzyme production, gene expression, etc.) as a result of a stimulus indicating the organism is under stress. The stress is usually, but not necessarily, exogenous (e.g. temperature, humidity, ionizing radiation).

Genes whose perturbation gives this phenotype (1):
- th (tyrosine hydroxylase): (arrested) TL + MO1-th ZDB-PUB-120813-11; (arrested) TL + MO2-th ZDB-PUB-120813-11

Further genes annotated to more specific terms (13):
- dhcr7 (7-dehydrocholesterol reductase)
- drd2a (dopamine receptor D2a)
- fcsk (fucose kinase)
- katnal2 (katanin p60 subunit A like 2)
- lrrtm4l1 (leucine rich repeat transmembrane neuronal 4 like 1)
- minar1 (membrane integral NOTCH2 associated receptor 1)
- npy (neuropeptide Y)
- ntrk2b (neurotrophic tyrosine kinase, receptor, type 2b)
- pank2 (pantothenate kinase 2)
- shank3a (SH3 and multiple ankyrin repeat domains 3a)
- tafa2
- vrk1 (VRK serine/threonine kinase 1)
- znf536 (zinc finger protein 536)

Identifier: GO:0033555
Parent terms: is a response to stress; is a multicellular organismal process
Child terms with annotated genes: fear response (12); response to pain (1); response to psychosocial stress (1)
